GO term: stearoyl-CoA 9-desaturase activity
Species: Candida tropicalis MYA-3404
Database: Gene Ontology annotations
Description: Catalysis of the reaction: 2 Fe(II)-[cytochrome b5] + 2 H+ + O2 + octadecanoyl-CoA = (9Z)-octadecenoyl-CoA + 2 Fe(III)-[cytochrome b5] + 2 H2O.
Identifier: GO:0004768
Parent terms: is a acyl-CoA desaturase activity
Aspect: molecular function
Evidence codes: IEA electronic annotation

Genes annotated directly (2):
- OLE1 (stearoyl-CoA 9-desaturase): enables, IEA
- OLE2 (Ole2p): enables, IEA
